# myocardial infarction

Organism: Homo sapiens
Source: Harmonizome dataset GAD Gene-Disease Associations
Set type: disease
Association: gene-disease associations curated from genetic association studies
Measurement: genetic association by data aggregation from genome-wide association and other genetic association studies

Xref MGI. (Human Disease Ontology, DOID_5844)

Genes (376):
A2M ABCA1 ABCB1 ABCG2 ABI3BP ACE ACO1 ACOXL ADAMTS6 ADAMTSL1 ADAMTSL3 ADCY8 ADH1C ADIPOQ ADRB1 ADRB2 ADRB3 AGER AGT AGTR1 AGTR2 AIG1 AKAP10 AKAP13 ALDH2
ALOX5 ALOX5AP ANGPTL4 ANKRD6 ANKS1B ANXA5 APEX1 APOA1 APOB APOE ARG1 ARHGEF28 ARL15 ARNT2 ATP8A1 ATR ATXN1 AUH BACE2 BCAS1 BDKRB2 C8orf34 CA10 CABS1 CACNA2D3
CALCR CASQ2 CCDC167 CCL2 CCL5 CCR2 CCR5 CD14 CD163 CD200 CD276 CDH13 CDH2 CDH23 CDH4 CDH8 CDKAL1 CDKN2A CDKN2B CELSR2 CEP112 CETP CFAP44 CFAP77 CFH
CHRM2 CHST3 CISD1 CMIP CMTR1 CNR2 CNTN1 CNTN5 CNTN6 COL26A1 COL4A1 CPB2 CPNE4 CRACR2A CRADD CREB3L1 CRP CTLA4 CTNNA3 CTNND2 CUX1 CXCL12 CYP2C19 CYP2C8 CYP2C9
CYP2J2 CYP3A5 CYP4F2 DCC DCST1 DCST2 DEFB125 DGKB DIP2C DLG2 DOCK2 DOCK5 DYM EFL1 ELMO1 ENO1 ERC2 ESR1 ESR2 EVA1A EVA1C EXT1 F10 F13A1 F2
F2R F5 F7 F8 FAM124B FBN2 FGA FGB FGG FHIT FLNB FOXN3 FREM1 FSTL4 FXN GAL GCLM GJB2 GLT1D1 GP1BA GP6 GPR65 GRIN2A GRIP1 GRM8
GSTT1 GUCY1A2 HAPLN1 HFE HLA-DPB2 HLA-DQA1 HLA-DQB1 HLA-DRB1 HMCN2 HMGCR HSD17B12 HSD17B14 HTR1E ICAM1 IFIT1 IFNG IFT74 IGF1 IL10 IL12B IL17F IL18 IL1RAP IL23R IL4
IL6 INSYN2B IP6K3 IPMK IRAG2 ITGA2 ITGA2B ITGB3 ITIH5 KCNMA1 KIF6 LDB2 LDLR LGALS2 LHFPL2 LINC02913 LINGO2 LIPC LNX2 LOC645177 LPA LPCAT1 LPL LRP5 LRP8
LRPAP1 LSM11 LTA LTA4H LUZP1 MACROD2 MAD1L1 MAML2 MARCHF1 MBP MCTP1 MEF2A MEGF11 METTL24 MFN2 MIA3 MICAL2 MIF MINDY4 MIR99AHG MMP1 MMP2 MMP3 MMP9 MMS22L
MPO MSRA MTAP MTHFR MTHFS MTR MTURN MTUS1 MUSK MYEF2 NALF1 NAV2 NAV3 NCAM1 NLGN1 NLRP1 NOS3 NPAS3 NR1I2 NRAS NRIP1 NUP35 NXPE1 NXPE4 OLR1
OR13G1 P2RY12 P2RY2 PALLD PATJ PAX5 PCMTD1 PDE8A PDZRN3 PECAM1 PHACTR1 PHACTR2 PHACTR3 PHF23 PLAT PLAU PLAUR PLCG2 PLEKHD1 PLEKHM3 PLOD1 PLXNA2 PON1 PON2 PON3
PPARA PPARG PRDM15 PRKCB PRKCQ PROCR PROZ PRR5 PRR5-ARHGAP8 PSMA6 PTGIS PTGS1 PTGS2 RASL10B RNF182 ROBO1 ROBO2 ROR1 ROS1 RPA3 RSPH1 RSRP1 SCCPDH SCD5 SDK1
SELP SEMA3F SEMA5A SERPINA1 SERPINA10 SERPINA3 SERPINE1 SGCZ SGK1 SIRPA SLC13A1 SLC24A5 SLC35F3 SLC6A4 SLCO1B1 SMARCA4 SMOC2 SORBS2 SOX6 SPAG16 ST6GALNAC3 STOX2 SULF2 SULT1B1 SULT2B1
SYT14 TAB2 TAFA5 TARBP1 TAS2R50 TBC1D9 TBXAS1 TESMIN TFAM TGFB1 THBD THBS1 THBS2 THBS4 THPO TIGIT TIMP2 TLR2 TLR4 TMEM131L TMEM132D TMPRSS4 TNF TOP3B TPO
TRPM3 TSHR TSHZ2 TTLL6 UCP3 UGT1A1 UNC5C UTS2B VANGL1 VKORC1 VWA2 VWF WDR12 WIPI2 WNT3 WRN WWOX WWP2 XIRP2 XRCC3 YES1 ZMYND11 ZNF492 ZNF627 ZNF784
ZNF83
